Gene list: MP_EXCESSIVE_SCRATCHING
Species: Mus musculus
Database: MSigDB 2026.2.Mm, Mammalian Phenotype Ontology
Description: compulsive scraping of the skin, usually with the nails
Exact source: MP:0001412

Members (14):
Ndn, Ctsl, Mapt, Bdnf, Bhlhe22, Col17a1, Prdm8, Elp1, Tmem79, Grhl3, Rad23b, Nfkbiz, Atp2b4, Cacna1c
